voltage-gated potassium channel activity involved in ventricular cardiac muscle cell action potential repolarization
Mus musculus, Gene Ontology annotations

Enables the transmembrane transfer of a potassium ion by a voltage-gated channel through the plasma membrane of a ventricular cardiomyocyte contributing to the repolarization phase of an action potential. A voltage-gated channel is a channel whose open state is dependent on the voltage across the membrane in which it is embedded.

Identifier: GO:1902282
Synonyms: voltage-dependent potassium channel activity involved in ventricular cardiac muscle cell action potential; voltage-gated potassium ion channel activity involved in ventricular cardiac muscle cell action potential; voltage-sensitive potassium channel involved in ventricular cardiac muscle cell action potential
Parent terms: is a voltage-gated potassium channel activity involved in cardiac muscle cell action potential repolarization
Aspect: molecular function
Evidence codes: IBA biological aspect of ancestor; IEA electronic annotation; IMP mutant phenotype; ISO sequence orthology

Genes annotated directly (10):
- Kcnd3 (potassium voltage-gated channel, Shal-related family, member 3): contributes to, IEA; ISO
- Kcne1 (potassium voltage-gated channel, Isk-related subfamily, member 1): contributes to, ISO
- Kcne2 (potassium voltage-gated channel, Isk-related subfamily, gene 2): contributes to, IBA | enables, ISO
- Kcne3 (potassium voltage-gated channel, Isk-related subfamily, gene 3): contributes to, IBA
- Kcne4 (potassium voltage-gated channel, Isk-related subfamily, gene 4): contributes to, IBA
- Kcne5 (potassium voltage-gated channel subfamily E regulatory subunit 5): contributes to, IBA
- Kcnh2 (potassium voltage-gated channel, subfamily H (eag-related), member 2): enables, ISO
- Kcnj8 (potassium inwardly-rectifying channel, subfamily J, member 8): enables, IEA; ISO
- Kcnq1 (potassium voltage-gated channel, subfamily Q, member 1): enables, IBA; IEA; ISO
- Scn2b (sodium channel, voltage-gated, type II, beta): enables, IMP (occurs in right ventricle outflow part) PMID:27932425; IMP (occurs in T-tubule) PMID:27932425
